Organism: Homo sapiens
Source: DGIdb

Targets (16):
- GABRG2 (gamma-aminobutyric acid type A receptor subunit gamma2): positive modulator; ChEMBL
- GABRA5 (gamma-aminobutyric acid type A receptor subunit alpha5): positive modulator; ChEMBL
- GABRE (gamma-aminobutyric acid type A receptor subunit epsilon): positive modulator; ChEMBL
- GABRA3 (gamma-aminobutyric acid type A receptor subunit alpha3): positive modulator; ChEMBL
- GABRB1 (gamma-aminobutyric acid type A receptor subunit beta1): positive modulator; ChEMBL
- GABRG3 (gamma-aminobutyric acid type A receptor subunit gamma3): positive modulator; ChEMBL, TTD
- GABRB3 (gamma-aminobutyric acid type A receptor subunit beta3): positive modulator; ChEMBL
- GABRA4 (gamma-aminobutyric acid type A receptor subunit alpha4): positive modulator; ChEMBL
- GABRA1 (gamma-aminobutyric acid type A receptor subunit alpha1): positive modulator; ChEMBL
- GABRQ (gamma-aminobutyric acid type A receptor subunit theta): positive modulator; ChEMBL
- GABRA6 (gamma-aminobutyric acid type A receptor subunit alpha6): positive modulator; ChEMBL
- GABRG1 (gamma-aminobutyric acid type A receptor subunit gamma1): positive modulator; ChEMBL
- GABRD (gamma-aminobutyric acid type A receptor subunit delta): positive modulator; ChEMBL
- GABRB2 (gamma-aminobutyric acid type A receptor subunit beta2): positive modulator; ChEMBL, TdgClinicalTrial
- GABRP (gamma-aminobutyric acid type A receptor subunit pi): positive modulator; ChEMBL
- GABRA2 (gamma-aminobutyric acid type A receptor subunit alpha2): positive modulator; ChEMBL, TdgClinicalTrial

Compound: PAGOCLONE
